# cellular response to catecholamine stimulus

Organism: Homo sapiens
Source: miEAA, miRPathDB GO Biological process mature

microRNAs (4):
- hsa-miR-196b-5p
- hsa-miR-153-3p
- hsa-miR-4761-3p
- hsa-miR-550a-3p
